# amyloid precursor protein catabolic process

Organism: Canis lupus familiaris
Source: Gene Ontology annotations
Aspect: biological process
Evidence codes: IEA electronic annotation; ISS sequence or structural similarity

The chemical reactions and pathways resulting in the breakdown of amyloid precursor protein (APP), the precursor of amyloid-beta, a glycoprotein associated with Alzheimer's disease.

Genes annotated directly (1):
- CLN3 (CLN3 lysosomal/endosomal transmembrane protein, battenin): involved in, IEA; ISS

Genes annotated directly: involved in, IEA (7):
ADAM10 APH1A APH1B NCSTN PSEN1 PSEN2 PSENEN

Further genes annotated to more specific terms (2):
- ABCA7 (ATP binding cassette subfamily A member 7)
- APOA1 (apolipoprotein A1)

Identifier: GO:0042987
Synonyms: amyloid precursor protein breakdown; amyloid precursor protein catabolism; amyloid precursor protein degradation; APP catabolic process; APP catabolism
Parent terms: is a amyloid precursor protein metabolic process
Child terms with annotated genes: amyloid-beta formation (8)
